Organism: Homo sapiens
Source: Harmonizome dataset Pathway Commons Protein-Protein Interactions
Set type: interacting protein
Association: protein-protein associations from low-throughput or high-throughput protein-protein interaction data
Measurement: association by data aggregation

Genes (82):
ACTR1A, ACTR1B, ANXA11, ASMTL, ATP1B1, CD247, CD274, CD3D, CD3E, CD3G, CENPE, CSK, CTAG1A, CTSA, CTSB, CTSC, CTSD, CTSE, CTSF, CTSH, CTSK, CTSO, CTSS, DNM1, DNM2,
DNM3, DYNC1H1, DYNC1I1, DYNC1I2, DYNC1LI2, DYNC2H1, DYNC2LI1, DYNLL1, DYNLL2, GRAP2, HSP90AA1, HSP90AB1, HSPA8, KIF11, KIF15, KIF18A, KIF20A, KIF22, KIF23, KIF26A, KIF2A, KIF2B, KIF2C, KIF3A, KIF3B,
KIF3C, KIF4A, KIF4B, KIF5A, KIF5B, KIFAP3, KLC1, KLC2, KLC3, KLC4, LAT, LCK, LCP2, LGMN, MAGEA6, MS4A1, OSBPL1A, PAG1, PDCD1, PDCD1LG2, PKM, PLCG1, PRKCQ, PTPN11, PTPN6,
PTPRC, RAB7A, RACGAP1, RILP, SPTBN2, YWHAE, ZAP70

Gene list: HLA-DRB4
major histocompatibility complex, class II, DR beta 4. HLA-DRB4 belongs to the HLA class II beta chain paralogues. This class II molecule is a heterodimer consisting of an alpha (DRA) and a beta (DRB) chain, both anchored in the membrane. It plays a central role in the immune system by presenting peptides derived from extracellular proteins. Class II molecules are expressed in antigen presenting cells (APC: B lymphocytes, dendritic cells, macrophages). The beta chain is approximately 26-28 kDa and its gene contains 6 exons. Exon one encodes the leader peptide, exons 2 and 3 encode the two extracellular domains, exon 4 encodes the transmembrane domain and exon 5 encodes the cytoplasmic tail. Within the DR molecule the beta chain contains all the polymorphisms specifying the peptide binding specificities. Typing for these polymorphisms is routinely done for bone marrow and kidney transplantation. DRB1 is expressed at a level five times higher than its paralogues DRB3, DRB4 and DRB5. The presence of DRB4 is linked with allelic variants of DRB1, otherwise it is omitted. There are 4 related pseudogenes: DRB2, DRB6, DRB7, DRB8 and DRB9. [provided by RefSeq, Jul 2008] (NCBI Entrez Gene Database, 3126)
Link: http://www.ncbi.nlm.nih.gov/gene/3126
